# infections

Organism: Homo sapiens
Source: Enrichr library OMIM Expanded
Set type: genes associated with a disease
Resource: http://www.omim.org/downloads

Genes (83):
- CREB1 (cAMP responsive element binding protein 1)
- FOS (Fos proto-oncogene, AP-1 transcription factor subunit)
- KPNA2 (karyopherin subunit alpha 2)
- EP300 (EP300 lysine acetyltransferase)
- RGS18 (regulator of G protein signaling 18)
- ARHGEF4 (Rho guanine nucleotide exchange factor 4)
- PPP2CA (protein phosphatase 2 catalytic subunit alpha)
- AXIN2 (axin 2)
- GNAQ (G protein subunit alpha q)
- HMGA2 (high mobility group AT-hook 2)
- LHCGR (luteinizing hormone/choriogonadotropin receptor)
- HNF4A (hepatocyte nuclear factor 4 alpha)
- CDX2 (caudal type homeobox 2)
- APC (APC regulator of Wnt signaling pathway)
- PTPN13 (protein tyrosine phosphatase non-receptor type 13)
- CREBBP (CREB binding lysine acetyltransferase)
- GNAI2 (G protein subunit alpha i2)
- GIPC1 (GIPC PDZ domain containing family member 1)
- CTNNB1 (catenin beta 1)
- ADCY2 (adenylate cyclase 2)
- PIK3R1 (phosphoinositide-3-kinase regulatory subunit 1)
- DRD1 (dopamine receptor D1)
- RPGR (retinitis pigmentosa GTPase regulator)
- RELA (RELA proto-oncogene, NF-kB subunit)
- PRKACA (protein kinase cAMP-activated catalytic subunit alpha)
- AIP (AHR interacting HSP90 co-chaperone)
- JAK1 (Janus kinase 1)
- TFAP2A (transcription factor AP-2 alpha)
- CXCR2 (C-X-C motif chemokine receptor 2)
- SMAD1 (SMAD family member 1)
- MYD88 (MYD88 innate immune signal transduction adaptor)
- GNAS (GNAS complex locus)
- PTK2 (protein tyrosine kinase 2)
- IGF1R (insulin like growth factor 1 receptor)
- VIPR1 (vasoactive intestinal peptide receptor 1)
- CSNK2A1 (casein kinase 2 alpha 1)
- CAV1 (caveolin 1)
- ADCY1 (adenylate cyclase 1)
- EGFR (epidermal growth factor receptor)
- PPARA (peroxisome proliferator activated receptor alpha)
- NCOR2 (nuclear receptor corepressor 2)
- HDAC2 (histone deacetylase 2)
- CAV3 (caveolin 3)
- NHERF1 (NHERF family PDZ scaffold protein 1)
- BUB1 (BUB1 mitotic checkpoint serine/threonine kinase)
- LHB (luteinizing hormone subunit beta)
- HNF1A (HNF1 homeobox A)
- ADCY5 (adenylate cyclase 5)
- MEN1 (menin 1)
- PTPRK (protein tyrosine phosphatase receptor type K)
- NFKB1 (nuclear factor kappa B subunit 1)
- PTPRU (protein tyrosine phosphatase receptor type U)
- IQGAP1 (IQ motif containing GTPase activating protein 1)
- HNF1B (HNF1 homeobox B)
- CCND1 (cyclin D1)
- POU2F1 (POU class 2 homeobox 1)
- NR2F1 (nuclear receptor subfamily 2 group F member 1)
- CRHR1 (corticotropin releasing hormone receptor 1)
- IL12RB1 (interleukin 12 receptor subunit beta 1)
- TSHR (thyroid stimulating hormone receptor)
- CTBP1 (C-terminal binding protein 1)
- THRA (thyroid hormone receptor alpha)
- ADRB2 (adrenoceptor beta 2)
- JAK2 (Janus kinase 2)
- HSP90AA1 (heat shock protein 90 alpha family class A member 1)
- CDK1 (cyclin dependent kinase 1)
- STAT3 (signal transducer and activator of transcription 3)
- DRD2 (dopamine receptor D2)
- PLAG1 (PLAG1 zinc finger)
- ADORA2A (adenosine A2a receptor)
- FUS (FUS DNA/RNA binding protein)
- CEBPA (CCAAT enhancer binding protein alpha)
- CSNK2A2 (casein kinase 2 alpha 2)
- PTGIR (prostaglandin I2 receptor)
- NKAIN2 (sodium/potassium transporting ATPase interacting 2)
- OPRD1 (opioid receptor delta 1)
- ARNT (aryl hydrocarbon receptor nuclear translocator)
- TSHB (thyroid stimulating hormone subunit beta)
- AHR (aryl hydrocarbon receptor)
- MBL2 (mannose binding lectin 2)
- CGA (glycoprotein hormones, alpha polypeptide)
- GTF2B (general transcription factor IIB)
- AKAP13 (A-kinase anchoring protein 13)
